# UDP-glucuronate biosynthetic process

Organism: Canis lupus familiaris
Source: Gene Ontology annotations
Aspect: biological process
Evidence codes: IEA electronic annotation

The chemical reactions and pathways resulting in the formation of UDP-glucuronate, a substance composed of glucuronic acid in glycosidic linkage with uridine diphosphate.

Genes annotated directly (1):
- UGDH (UDP-glucose 6-dehydrogenase): involved in, IEA

Identifier: GO:0006065
Synonyms: UDP-glucuronate anabolism; UDP-glucuronate biosynthesis; UDP-glucuronate formation; UDP-glucuronate synthesis
Parent terms: is a nucleotide-sugar biosynthetic process; is a carboxylic acid biosynthetic process; is a UDP-glucuronate metabolic process
